Organism: Homo sapiens
Source: Enrichr library ARCHS4 TFs Coexp
Set type: genes whose expression correlates most with the named gene across public RNA-seq samples
Resource: http://amp.pharm.mssm.edu/archs4

Genes (299):
ADAR, ADCY3, ADPRH, AGPAT5, AHRR, AICDA, AKAP17A, ANGPTL6, ANXA6, ARHGAP17, ARHGAP30, ARID5A, ARPC5L, ASB2, ATF5, ATXN2L, B3GNT2, BATF, BCL2, BET1L, BHLHE22, BHLHE40, BIRC3, BLK, BLNK,
BMF, BRD2, BTAF1, BTG2, BTK, BTLA, BTN2A2, C20orf204, CABLES1, CARD11, CARMIL2, CCDC88B, CCL22, CCR7, CD19, CD22, CD226, CD274, CD40, CD48, CD53, CD70, CD74, CD79A, CD80,
CDV3, CH507-9B2.1, CHAMP1, CIITA, CLEC17A, CLEC2D, CLECL1, CMTR1, CPSF7, CR2, CRTC2, CRYBG1, CSK, CYS1, CYTH1, CYTIP, DOCK2, DOT1L, DUSP2, DUSP22, DUSP4, DUSP5, EBI3, EDEM1, EGR2,
EHD1, EHD4, EIF2AK3, ENTPD1, ETS1, FAS, FBRS, FBXO46, FCER2, FCGR2B, FCHSD2, FCRLA, FNBP1, GADD45B, GCSAM, GOLGA8A, GPR132, GPR15, GPR55, HCLS1, HERPUD1, HIC1, HIVEP1, HLA-A, HLA-B,
HLA-DMB, HLA-DOA, HLA-DPA1, HLA-DQA1, HLA-DQB1, HLA-DRA, HLA-DRB1, HLA-DRB3, HMGB3P24, HMSD, HMX2, HMX3, HTT, HVCN1, ICOSLG, IER5, IFI16, IFI44L, IFIH1, IFNLR1, IGHG1, IKZF2, IKZF3, IL21R, IL2RB,
IL4I1, IRF5, IRF8, IRF9, IZUMO4, JADE2, KDM2A, KIAA0040, KLF13, KNOP1P2, KSR1, LAMP3, LAPTM5, LCP1, LILRB1, LINC03040, LPXN, LRCH1, LY75, MALT1, MAP3K14, MAP3K5, MAP4K1, MBD2, MCOLN2,
MEF2B, MKI67, MKNK2, MOB3A, MS4A1, MSC, MSL3, MTA2, MTMR4, MX1, MYO1G, MYO9B, MZB1, NAP1L4P1, NCKAP1L, NEK6, NFKB1, NFKB2, NFKBID, NFKBIE, NOD2, NOP14, NOP2, NR3C1, NRROS,
NUP153, NUP210, NUP62, OAS1, OAS2, OAS3, P2RX5, P2RY10, PASK, PAX5, PI4K2B, PIK3CD, PIK3R6, PIM2, PLAGL2, PLEK, PNOC, POM121, POU2AF1, PPAN, PPAN-P2RY11, PPP1R16B, PPTC7, PRAG1, PRDM2,
PRMT2IP, PSD4, PSME2, PTK2B, PTPN6, RAB35, RAP1A, RAPGEF1, RASAL3, RASGRP3, RASSF5, REL, RFTN1, RFX5, RNF19A, RP11-330H6.5, RP11-564A8.8, RP11-667M19.9, RPL23AP41, RPS26P4, RUBCN, RUNX3, SAMD10, SASH3, SCIMP,
SEMA7A, SEPTIN6, SFMBT2, SGPP2, SH3KBP1, SIDT1, SLAMF1, SLC1A4, SLFN13, SNX25, SP140, SPN, SREBF2, ST3GAL2, STAT1, STAT5A, STAT6, STK38L, STK4, SYNE3, SYNGR2, SYVN1, TACC1, TAP1, TAP2,
TBC1D27P, TBC1D4, TCF19, TET3, TFEB, TICAM1, TIFA, TLR10, TLR7, TMC6, TMED8, TMEM131L, TNFAIP3, TNFAIP8, TNFRSF13B, TNFRSF13C, TNFRSF14, TNFRSF17, TNFRSF8, TNFRSF9, TNFSF9, TNIP1, TP73, TRAF1, TRAF3,
TRAF4, TRIM25, TSPAN33, TXNDC11, TYK2, UBALD2, UBR5, WDFY4, WDR91, WIPF1, WNT10A, XXBAC-BPG246D15.9, ZBED2, ZBTB32, ZBTB38, ZC3H12C, ZFAT, ZMAT3, ZMIZ2, ZNF267, ZNF28, ZNF318, ZNF740, ZNFX1

Gene list: IRF4 human tf ARCHS4 coexpression
